# Hypothyroidism due to iodide transport defect

Organism: Homo sapiens
Source: Enrichr library Rare Diseases AutoRIF ARCHS4 Predictions
Set type: genes associated with a disease
Resource: https://amp.pharm.mssm.edu/geneshot/

Genes (200):
ADGRF1, ADGRG1, ADM2, AFAP1L2, AGER, AK7, ALDH2, ALDH3B1, ANGPTL1, ANXA4, AQP3, ARSD, ASAH1, ATF3, ATOH8, ATP13A4, ATP2C2, BICDL2, BMP8A, C16orf89, C2orf81, C7orf57, CAPSL, CCDC17, CCDC40,
CD164L2, CDC50B, CDH1, CDH16, CDHR3, CDHR4, CDS1, CFAP157, CFAP221, CFAP43, CFAP61, CFAP65, CHMP1B, CIBAR2, CIMIP1, CLDN16, CLDN3, CLDN7, CLDN8, CLIC3, CLXN, CMTM4, COL23A1, COL9A3, CPAMD8,
CR392000.1, CRYBG3, CSTB, CTD-2182N23.1, CTSH, CXCL16, CXCL17, CYP2B7P, CYP2F1, CYP4B1, DAPK2, DIO1, DMKN, DNAAF1, DNAH2, DNAH3, DNAH9, DNAI1, DNALI1, DRC3, DUOX1, DUOXA1, DUOXA2, ECRG4, EFHB,
EFHC1, ELF3, EMP2, ERN2, FAM167A, FAM216B, FAM227A, FBP1, FCGBP, FHAD1, FNDC1, FOXE1, FOXJ1, FUT2, FYB2, GALNT18, GAS2L2, GGT6, GLIS3, GPRC5C, GPX3, GTF2IRD2, INMT, INPP5J, ISM1,
IYD, KCNJ15, KCNJ16, KCNJ5, KCNQ1, KIAA1671, KIF19, KRT7, LDLRAD1, LIPG, LIPH, LPCAT2, LRRC23, LRRC46, LRRC74B, LYPD5, MAOA, MATN2, MIA2, MMP15, MORN3, MS4A8, MUC15, MUC20, NALF2,
NKX2-1, NPC2, NPNT, NTSR2, NWD1, ODAD1, PARM1, PAX8, PDE8B, PKD1L2, PKHD1L1, PLA2R1, PLEKHS1, PLPP3, POR, PPFIBP2, PPIL6, PRR29, PTPRM, RAP1GAP, RAPGEF3, RBM47, RP11-467J12.4, RSPH1, RSPH10B,
SACK1F, SAXO2, SCNN1A, SCPEP1, SFTPA1, SFTPA2, SFTPB, SHROOM4, SLC25A29, SLC26A4, SLC26A7, SLC34A2, SLC35A3, SLC44A4, SLC5A5, SLC5A8, SLCO2A1, SLPI, SMIM14, SMOC2, SNTN, SORBS2, SORD, SPATA18, SPEF1,
SPRING1, SULT1C2, TCF23, TCTN1, TCTN2, TFF3, TG, TJP3, TLCD2, TMC4, TMEM125, TMEM213, TMEM231, TMEM59, TMT1A, TOGARAM2, TPO, TPPP3, TSHR, TSPAN1, TSPAN19, UBXN10, WDR72, WFDC2, ZBTB7C
